Disease: mitochondrial complex V (ATP synthase) deficiency nuclear type 6
Species: Homo sapiens
Database: Rat Genome Database disease ontology annotations
Description: A mitochondrial complex V (ATP synthase) deficiency characterized by episodic regression of gross motor skills beginning in early childhood that has material basis in homozygous or compound heterozygous mutation in the ATP5MD gene on chromosome 10q24.33.
Identifier: DOID:0111749
Synonyms: MC5DN6; MITOCHONDRIAL COMPLEX 5 (ATP SYNTHASE) DEFICIENCY, NUCLEAR TYPE 6; mitochondrial complex V deficiency, nuclear type 6
Parent terms: is a mitochondrial complex V (ATP synthase) deficiency
Evidence codes: IAGP association of genotype and phenotype

Genes annotated directly (1):
- ATP5MK (ATP synthase membrane subunit k): IAGP from ClinVar; IAGP from OMIM
